microRNA set: negative regulation of calcium ion transport into cytosol (GO:0010523)
Species: Homo sapiens
Database: miEAA, GO Annotations indirect mature

microRNAs (121):
hsa-miR-933 hsa-miR-3622a-5p hsa-miR-4451 hsa-miR-3529-5p hsa-miR-4269 hsa-miR-548aj-5p hsa-miR-4645-3p hsa-miR-589-3p hsa-miR-412-3p hsa-miR-4487 hsa-miR-450a-1-3p hsa-miR-8067 hsa-miR-423-5p hsa-miR-6740-3p hsa-miR-4536-5p hsa-miR-4651 hsa-miR-608 hsa-miR-335-3p hsa-miR-5194 hsa-miR-363-5p hsa-miR-513a-5p hsa-miR-3188 hsa-miR-379-5p hsa-miR-485-5p hsa-miR-8485
hsa-miR-6739-5p hsa-miR-4710 hsa-miR-4293 hsa-miR-4708-5p hsa-miR-7156-3p hsa-miR-651-3p hsa-miR-27a-3p hsa-miR-4533 hsa-miR-6782-5p hsa-miR-329-3p hsa-miR-6768-5p hsa-miR-2467-5p hsa-miR-16-5p hsa-miR-558 hsa-miR-20a-5p hsa-miR-1914-3p hsa-miR-144-3p hsa-miR-6715b-5p hsa-miR-216a-3p hsa-miR-3160-3p hsa-miR-125b-5p hsa-miR-3975 hsa-miR-1252-3p hsa-miR-3649 hsa-miR-6734-5p
hsa-miR-548aw hsa-miR-106b-5p hsa-miR-17-5p hsa-miR-4428 hsa-miR-7844-5p hsa-miR-4526 hsa-miR-644a hsa-miR-8066 hsa-miR-3681-3p hsa-miR-3660 hsa-miR-574-5p hsa-miR-4682 hsa-miR-548f-5p hsa-miR-4650-3p hsa-miR-1304-5p hsa-miR-20b-5p hsa-miR-1468-3p hsa-miR-362-3p hsa-miR-140-3p hsa-miR-8077 hsa-miR-656-3p hsa-miR-4668-5p hsa-miR-511-5p hsa-miR-6738-5p hsa-miR-6837-3p
hsa-miR-7855-5p hsa-miR-4424 hsa-miR-551b-5p hsa-miR-27b-3p hsa-miR-6867-5p hsa-miR-188-3p hsa-miR-19b-3p hsa-miR-143-3p hsa-miR-4478 hsa-miR-3153 hsa-miR-6088 hsa-miR-6832-5p hsa-miR-4735-5p hsa-miR-484 hsa-miR-218-5p hsa-miR-6508-5p hsa-miR-5588-3p hsa-miR-6733-5p hsa-miR-548g-5p hsa-miR-3929 hsa-miR-6075 hsa-miR-708-3p hsa-miR-4433a-5p hsa-miR-146a-5p hsa-miR-3190-3p
hsa-miR-5093 hsa-miR-19a-3p hsa-miR-6754-3p hsa-miR-5186 hsa-miR-6884-5p hsa-miR-548x-5p hsa-miR-147a hsa-miR-3911 hsa-miR-6765-5p hsa-miR-873-5p hsa-miR-128-3p hsa-miR-3184-5p hsa-miR-4796-3p hsa-miR-155-5p hsa-miR-4528 hsa-miR-6745 hsa-miR-186-5p hsa-miR-3202 hsa-miR-4770 hsa-miR-519d-3p hsa-miR-93-5p
